# gas gangrene

Organism: Homo sapiens
Source: Harmonizome dataset DISEASES Text-mining Gene-Disease Association Evidence Scores
Set type: disease
Association: gene-disease associations from automated text-mining of biomedical literature
Measurement: association by text-mining

A commensal bacterial infectious disease that results_in infection, located_in muscle tissue, has_material_basis_in Clostridium perfringens, which produce gas that becomes trapped in the infected tissue. Gas gangrene usually develops after injuries or surgery. The infection has_symptom large blisters, has_symptom pain in the infected area, has_symptom myonecrosis, has_symptom gas production, and has_symptom sepsis. (Human Disease Ontology, DOID_9159)

Genes (98):
- PLA2G1B (phospholipase A2 group IB)
- PLA2G2A (phospholipase A2 group IIA)
- TMC4 (transmembrane channel like 4)
- CASQ2 (calsequestrin 2)
- DMD (dystrophin)
- CASQ1 (calsequestrin 1)
- PIK3C2A (phosphatidylinositol-4-phosphate 3-kinase catalytic subunit type 2 alpha)
- TNNT2 (troponin T2, cardiac type)
- CPE (carboxypeptidase E)
- RBM12 (RNA binding motif protein 12)
- TNNI3 (troponin I3, cardiac type)
- ITGA2B (integrin subunit alpha 2b)
- PLA2G10 (phospholipase A2 group X)
- SLBP (stem-loop histone mRNA binding protein)
- MYOM1 (myomesin 1)
- ATP2A1 (ATPase sarcoplasmic/endoplasmic reticulum Ca2+ transporting 1)
- MB (myoglobin)
- RORA (RAR related orphan receptor A)
- IL4I1 (interleukin 4 induced 1)
- MYOG (myogenin)
- PRF1 (perforin 1)
- CRP (C-reactive protein)
- YJU2B (YJU2 splicing factor homolog B)
- ACSL1 (acyl-CoA synthetase long chain family member 1)
- SRL (sarcalumenin)
- CTNS (cystinosin, lysosomal cystine transporter)
- MYOD1 (myogenic differentiation 1)
- STT3A (STT3 oligosaccharyltransferase complex catalytic subunit A)
- UTRN (utrophin)
- SNTA1 (syntrophin alpha 1)
- CPA1 (carboxypeptidase A1)
- ATAD3C (ATPase family AAA domain containing 3C)
- DAG1 (dystroglycan 1)
- LAMP1 (lysosome associated membrane protein 1)
- FANCL (FA complementation group L)
- DNAH8 (dynein axonemal heavy chain 8)
- FN1 (fibronectin 1)
- ACACB (acetyl-CoA carboxylase beta)
- CPB2 (carboxypeptidase B2)
- ENGASE (endo-beta-N-acetylglucosaminidase)
- SELP (selectin P)
- QPCT (glutaminyl-peptide cyclotransferase)
- WASF3 (WASP family member 3)
- EPS15 (epidermal growth factor receptor pathway substrate 15)
- FKTN (fukutin)
- CAV3 (caveolin 3)
- GOT1 (glutamic-oxaloacetic transaminase 1)
- MIR133B (microRNA 133b)
- RAET1E (retinoic acid early transcript 1E)
- LPIN1 (lipin 1)
- GOT2 (glutamic-oxaloacetic transaminase 2)
- RSPO1 (R-spondin 1)
- MLC1 (modulator of VRAC current 1)
- CHPF (chondroitin polymerizing factor)
- SP3 (Sp3 transcription factor)
- PRKD1 (protein kinase D1)
- KLK11 (kallikrein related peptidase 11)
- PIGF (phosphatidylinositol glycan anchor biosynthesis class F)
- EDN1 (endothelin 1)
- MMP9 (matrix metallopeptidase 9)
- UBAP1 (ubiquitin associated protein 1)
- MMP2 (matrix metallopeptidase 2)
- GFER (growth factor, augmenter of liver regeneration)
- CRYGD (crystallin gamma D)
- IL1B (interleukin 1 beta)
- SGCG (sarcoglycan gamma)
- CAV2 (caveolin 2)
- PRDX6 (peroxiredoxin 6)
- CSN1S1 (casein alpha s1)
- CACNA1S (calcium voltage-gated channel subunit alpha1 S)
- HSPB7 (heat shock protein family B (small) member 7)
- CTSS (cathepsin S)
- CPN1 (carboxypeptidase N subunit 1)
- TSPO (translocator protein)
- RIPK1 (receptor interacting serine/threonine kinase 1)
- TNF (tumor necrosis factor)
- ITGB3 (integrin subunit beta 3)
- VAV1 (vav guanine nucleotide exchange factor 1)
- CAV1 (caveolin 1)
- GSTA3 (glutathione S-transferase alpha 3)
- GSTA2 (glutathione S-transferase alpha 2)
- MMP25 (matrix metallopeptidase 25)
- HMGB1 (high mobility group box 1)
- GSTA4 (glutathione S-transferase alpha 4)
- CLEC3A (C-type lectin domain family 3 member A)
- CPB1 (carboxypeptidase B1)
- GSTA1 (glutathione S-transferase alpha 1)
- CLEC2B (C-type lectin domain family 2 member B)
- A1BG (alpha-1-B glycoprotein)
- SOD2 (superoxide dismutase 2)
- SGCA (sarcoglycan alpha)
- MRC1 (mannose receptor C-type 1)
- RHO (rhodopsin)
- PDGFB (platelet derived growth factor subunit B)
- CLEC10A (C-type lectin domain containing 10A)
- RAC2 (Rac family small GTPase 2)
- LAMP2 (lysosome associated membrane protein 2)
- ATP2A2 (ATPase sarcoplasmic/endoplasmic reticulum Ca2+ transporting 2)
